Organism: Homo sapiens
Source: PTMsigDB
Category: NetPath pathway sites

Proteins with sites that go up (12):
- PRKAA2 (protein kinase AMP-activated catalytic subunit alpha 2): T172 up
- CRHR1 (corticotropin releasing hormone receptor 1): S301 up; T399 up
- MAPK14 (mitogen-activated protein kinase 14): T180 up; Y182 up
- CREB1 (cAMP responsive element binding protein 1): S133 up
- PLCB3 (phospholipase C beta 3): S537 up
- MAPK3 (mitogen-activated protein kinase 3): T202 up; Y204 up
- MAPK8 (mitogen-activated protein kinase 8): T183 up; Y185 up
- ACACA (acetyl-CoA carboxylase alpha): S80 up
- AKT1 (AKT serine/threonine kinase 1): S473 up
- GSK3B (glycogen synthase kinase 3 beta): S9 up
- MAPK1 (mitogen-activated protein kinase 1): T185 up; Y187 up
- MAPK9 (mitogen-activated protein kinase 9): T183 up; Y185 up

Signature: CRH PATHWAY
